Curated Gene Ontology annotations of one organism
Evidence codes: IDA direct assay

L-dopa decarboxylase activity (molecular function, GO:0036468)
- tdc (L-tyrosine decarboxylase): enables, IDA PMID:27292129; enables, IDA PMID:24211777

pyridoxal phosphate binding (molecular function, GO:0030170)
- tdc: enables, IDA PMID:27292129

tyrosine decarboxylase activity (molecular function, GO:0004837)
- tdc: enables, IDA PMID:27292129; enables, IDA PMID:24211777

Organism: Levilactobacillus brevis
